Kallmann Syndrome
Homo sapiens, Enrichr library GeDiPNet 2023

Set type: genes associated with a disease
Resource: http://gedipnet.bicnirrh.res.in/

Genes (29):
SEMA3A, CHD7, KISS1R, CCDC141, FGF17, DCC, SOX2, FGFR1, HS6ST1, IL17RD, SPRY4, FGF8, WDR11, UBA6-DT, PROKR2, DUSP6, HESX1, ANOS1, SOX3, NDNF, SOX10, FEZF1, PROK2, GNRHR, TACR3,
OTX2, ARNT2, FLRT3, NSMF
